Compounds and their targets, DGIdb
Organism: Homo sapiens

VUF8507: ADORA3 (inhibitor; GuideToPharmacology)
MRE 3010F20: ADORA3 (inhibitor; GuideToPharmacology)
MRS1067: ADORA3 (inhibitor; GuideToPharmacology)
[3H]PSB-11: ADORA3 (inhibitor; GuideToPharmacology)
VUF8504: ADORA3 (inhibitor; GuideToPharmacology)
DEXNIGULDIPINE: ADORA3 (inhibitor; GuideToPharmacology)
MRS1186: ADORA3 (inhibitor; GuideToPharmacology)
MRS1097: ADORA3 (inhibitor; GuideToPharmacology)
MRS1177: ADORA3 (inhibitor; GuideToPharmacology)
MRS1041: ADORA3 (inhibitor; GuideToPharmacology); ADORA2A (inhibitor; GuideToPharmacology)
MRS1042: ADORA3 (inhibitor; GuideToPharmacology); ADORA2A (inhibitor; GuideToPharmacology)
LJ-4517: ADORA3 (inhibitor; GuideToPharmacology); ADORA2A (inhibitor; GuideToPharmacology)
MRS928: ADORA3 (inhibitor; GuideToPharmacology); ADORA2A (inhibitor; GuideToPharmacology)
MRS1093: ADORA3 (inhibitor; GuideToPharmacology); ADORA2A (inhibitor; GuideToPharmacology)
MRS1088: ADORA3 (inhibitor; GuideToPharmacology); ADORA2A (inhibitor; GuideToPharmacology)
PSB-10: ADORA3 (inhibitor; GuideToPharmacology); ADORA2A (inhibitor; GuideToPharmacology); ADORA1 (inhibitor; GuideToPharmacology)
I-ABOPX: ADORA3 (inhibitor; GuideToPharmacology); ADORA2B (inhibitor; GuideToPharmacology)
VUF5574: ADORA3 (inhibitor; GuideToPharmacology); CYP1A2 (DTC)
LUF6000: ADORA3 (modulator; GuideToPharmacology)
MRS8054: ADORA3 (modulator; GuideToPharmacology)
LUF6096: ADORA3 (modulator; GuideToPharmacology)
PHENYLPROPANOLAMINE: ADRA1A (TEND, TdgClinicalTrial); ADRA2A (TEND, TdgClinicalTrial)
MEPHENTERMINE: ADRA1A (TEND, TdgClinicalTrial); DRD2 (TTD)
Dutasteride + tamsulosin: ADRA1A (TTD)
BESIPIRDINE: ADRA1A (TTD)
SOU-001: ADRA1A (TdgClinicalTrial); ADRA1B (TdgClinicalTrial); ADRA1D (TdgClinicalTrial)
PHENYLEPHRINE BITARTRATE: ADRA1A (agonist; ChEMBL); ADRA1B (agonist; ChEMBL); ADRA1D (agonist; ChEMBL)
DABUZALGRON: ADRA1A (agonist; ChEMBL, GuideToPharmacology)
METHOXAMINE: ADRA1A (agonist; GuideToPharmacology, PharmGKB, TEND, TdgClinicalTrial); ADRA1B (agonist; GuideToPharmacology, PharmGKB, TEND, TTD, TdgClinicalTrial); ADRA1D (agonist; GuideToPharmacology, PharmGKB)
DAPIPRAZOLE HYDROCHLORIDE: ADRA1A (inhibitor; ChEMBL)
SILODOSIN: ADRA1A (inhibitor; ChEMBL, GuideToPharmacology, TEND, TTD, TdgClinicalTrial); ADRA1B (inhibitor; GuideToPharmacology); ADRA1D (inhibitor; GuideToPharmacology)
ρ-DA1A: ADRA1A (inhibitor; GuideToPharmacology)
HEAT (BE2254): ADRA1A (inhibitor; GuideToPharmacology); ADRA1B (inhibitor; GuideToPharmacology); ADRA1D (inhibitor; GuideToPharmacology)
A-123189: ADRA1A (inhibitor; GuideToPharmacology); ADRA1B (inhibitor; GuideToPharmacology); ADRA1D (inhibitor; GuideToPharmacology)
5-METHYLURAPIDIL: ADRA1A (inhibitor; GuideToPharmacology); ADRA1B (inhibitor; GuideToPharmacology); ADRA1D (inhibitor; GuideToPharmacology)
METARAMINOL BITARTRATE: ADRA1B (agonist; ChEMBL); ADRA1A (agonist; ChEMBL); ADRA1D (agonist; ChEMBL)
A61603: ADRA1B (agonist; GuideToPharmacology); ADRA1A (agonist; GuideToPharmacology)
(+)-ADRENALINE: ADRA1B (agonist; GuideToPharmacology); ADRA1D (agonist; GuideToPharmacology); ADRA1A (agonist; GuideToPharmacology)
AH 11110: ADRA1B (inhibitor; GuideToPharmacology)
REC 15/2615: ADRA1B (inhibitor; GuideToPharmacology)
